# L1 vertebra

Organism: Mus musculus
Source: Alliance of Genome Resources curated wild-type expression
Aspect: anatomical structure

Genes expressed here (1):
- Cdh2 (cadherin 2): (TS23, RNA in situ) PMID:21267068

Identifier: EMAPA:19472
Parent terms: part of lumbar vertebra
